mandibular muscle
Danio rerio, ZFIN single-gene phenotypes, by affected structure or process

Muscle that are part of the  mandibular arch (pharyngeal arch 1).

Identifier: ZFA:0000236
Synonyms: mandibular muscles
Parent terms: is a head muscle; part of pharyngeal musculature; part of pharyngeal arch 1
Child terms with annotated genes: intermandibularis (5); levator arcus palatini (5); dilatator operculi (7); sternohyoid (15); adductor mandibulae (6); constrictor dorsalis (1)
Aspect: zebrafish anatomy

Genes whose perturbation gives this phenotype (6):
- cyp26b1 (cytochrome P450 family 26 subfamily B member 1): (tendon development decreased process quality) cyp26b1<b1024/b1024>; fb301Tg; y1Tg ZDB-PUB-171212-10
- edn1 (endothelin 1): (wholly dorsalized) edn1<tf216b/tf216b> ZDB-PUB-030304-17
- eya1 (EYA transcriptional coactivator and phosphatase 1): (hypoplastic) eya1<tc257e/tc257e> ZDB-PUB-041202-4; (hypoplastic) eya1<tp85b/tp85b> ZDB-PUB-041202-4; (hypoplastic) eya1<tm90b/tm90b> ZDB-PUB-041202-4
- hsp90aa1.1 (heat shock protein 90 alpha family class A member 1, tandem duplicate 1): (refractivity) hsp90aa1.1<tu44c/tu44c> ZDB-PUB-970210-34; (refractivity) hsp90aa1.1<tm201/tm201> ZDB-PUB-970210-34
- noc3l (NOC3-like DNA replication regulator): (aplastic) noc3l<hi1019Tg/hi1019Tg> ZDB-PUB-090106-2
- pitx2 (paired-like homeodomain 2): (morphology) WT + MO6-pitx2 ZDB-PUB-111130-16

Further genes annotated to more specific terms (25):
- aldh1a2 (aldehyde dehydrogenase 1 family, member A2)
- artnb (artemin b)
- barx1 (BARX homeobox 1)
- chn
- ctcf (CCCTC-binding factor (zinc finger protein))
- ext2 (exostosin glycosyltransferase 2)
- gdf3 (growth differentiation factor 3)
- gfra3 (GDNF family receptor alpha 3)
- gpc4 (glypican 4)
- hspb1 (heat shock protein family B (small) member 1)
- kmt2d (lysine methyltransferase 2D)
- mef2ca (myocyte enhancer factor 2ca)
- meox1 (mesenchyme homeobox 1)
- met (MET proto-oncogene, receptor tyrosine kinase)
- pax3a (paired box 3a)
- pax3b (paired box 3b)
- ret (ret proto-oncogene receptor tyrosine kinase)
- ric1 (RIC1 homolog, RAB6A GEF complex partner 1)
- rnf2 (ring finger protein 2)
- scxa (scleraxis bHLH transcription factor a)
- six1b (SIX homeobox 1b)
- smyd1b (SET and MYND domain containing 1b)
- tbx1 (T-box transcription factor 1)
- tcf21 (transcription factor 21)
- unc45b (unc-45 myosin chaperone B)
